# haptoglobin-hemoglobin complex

Organism: Xenopus tropicalis
Source: Gene Ontology annotations
Aspect: cellular component
Evidence codes: IBA biological aspect of ancestor

A protein complex formed by the stable binding of a haptoglobin to hemoglobin.

Genes annotated directly: part of, IBA (14):
hba-l3, hba-l4, hba1, hba2, hba3, hba4, hbe1, hbe1.2, hbg1, hbg2, hbz, LOC100216007, LOC101735171, XB5745823

Identifier: GO:0031838
Parent terms: is a protein-containing complex
